fatty acid alpha-oxidation
Dictyostelium discoideum, Gene Ontology annotations

A metabolic pathway by which 3-methyl branched fatty acids are degraded. These compounds are not degraded by the normal peroxisomal beta-oxidation pathway, because the 3-methyl blocks the dehydrogenation of the hydroxyl group by hydroxyacyl-CoA dehydrogenase. The 3-methyl branched fatty acid is converted in several steps to pristenic acid, which can then feed into the beta-oxidative pathway.

Identifier: GO:0001561
Parent terms: is a fatty acid catabolic process; is a fatty acid oxidation
Aspect: biological process
Evidence codes: IBA biological aspect of ancestor; IEA electronic annotation; ISS sequence or structural similarity

Genes annotated directly (4):
- DDB_G0282495 (hypothetical protein): involved in, IEA
- DDB_G0290557 (hypothetical protein): involved in, IBA
- DDB_G0292402 (hypothetical protein): involved in, ISS; IBA
- DDB_G0293542 (hypothetical protein): involved in, IEA
